# PD178005

Organism: Homo sapiens
Source: Probes & Drugs

Targets (4):
- GRIK1 (glutamate ionotropic receptor kainate type subunit 1): biochemical pActivity 7.38
- GRIK2 (glutamate ionotropic receptor kainate type subunit 2): biochemical pActivity 5.2
- GRIK3 (glutamate ionotropic receptor kainate type subunit 3): biochemical pActivity 6.01
- SLC1A1 (solute carrier family 1 member 1): cellular pActivity 5.52
